Organism: Rattus norvegicus
Source: Rat Genome Database Pathway Ontology annotations
Evidence codes: ISO sequence orthology

Genes annotated directly: ISO from SMPDB (33):
Atp1a1, Scnn1g, Slc7a6, Slc7a9, Slc1a1, Slc12a3, Slc22a2, Scnn1b, Atp1a4, Aqp2, Atp1a2, Slc22a6, Slc7a8, Slc14a2, Aqp3, Atp1b3, Scnn1a, Atp1b1, Clcnka, Aqp1, Slc12a6, Slc38a4, Slc7a5, Slc3a1, Nr3c2,
Fxyd2, Atp1b2, Slc12a1, Slc6a20a, Atp1b4, Slc7a7, Atp1a3, Slc3a2

Pathway: chlorothiazide pharmacodynamics pathway
The pathway of chlorothiazide-target interaction and of the biochemical or physiological responses to drug. The drug reduces sodium reabsorption in the distal convoluted tubule of kidney nephron. Genetic variations can cause differences in the response of the organism to the drug.
Identifier: PW:0002188
Parent terms: is a chlorothiazide drug pathway
